Relations of Homo sapiens ITSN2 in MSigDB transcription factor motif sets, through Pathway Commons

ITSN2 has its expression controlled by DBP; FOXF2; GATA1; KLF12; LEF1; MYOG; NR1H4; PTF1A; RXRB; SP1; SREBF1; TCF3.